GO term: ATP binding
Organism: Escherichia coli K-12
Source: Gene Ontology annotations
Aspect: molecular function
Evidence codes: IBA biological aspect of ancestor; IDA direct assay; IEA electronic annotation; IMP mutant phenotype; IPI physical interaction; ISA sequence alignment; ISM sequence model; NAS non-traceable author statement; RCA reviewed computational analysis
Binding to ATP, adenosine 5'-triphosphate, a universally important coenzyme and enzyme regulator.
Identifier: GO:0005524
Synonyms: Mg-ATP binding; MgATP binding
Parent terms: is a adenyl ribonucleotide binding; is a purine ribonucleoside triphosphate binding; is a anion binding

Genes annotated directly (113):
- gluQ (glutamyl-Q tRNA(Asp) synthetase): enables, IDA PMID:15003446; IEA
- cysS (cysteine--tRNA ligase): enables, IPI with ATP PMID:12032090; IEA
- bioD (dethiobiotin synthetase): enables, IDA PMID:7669756; IEA
- proV (glycine betaine ABC transporter ATP binding subunit ProV): enables, IEA; ISM PMID:9593292
- nikD (Ni(2(+)) ABC transporter ATP binding subunit NikD): enables, IEA; ISM PMID:7934931; ISM PMID:9593292
- malK (maltose ABC transporter ATP binding subunit): enables, IDA PMID:14527411; IDA PMID:21825153; IMP PMID:8226895; IEA
- ftsA (cell division protein FtsA): enables, IDA PMID:19297332
- gltL (glutamate/aspartate ABC transporter ATP binding subunit): enables, IEA; ISM PMID:9593292
- ybiT (putative ATP-binding protein YbiT): enables, IEA; IBA; RCA PMID:11916677
- metN (L-methionine/D-methionine ABC transporter ATP binding subunit): enables, IDA PMID:18621668; IEA; ISM PMID:12169620; ISM PMID:12218041
- cysA (sulfate/thiosulfate ABC transporter ATP binding subunit): enables, IEA; ISM PMID:2188958
- ftsH (ATP-dependent zinc metalloprotease FtsH): enables, IEA; ISM PMID:1925026
- msbA (ATP-binding lipopolysaccharide transport protein): enables, IDA PMID:8809774; IEA; ISM PMID:8809774
- mdlB (ABC transporter family protein MdlB): enables, IEA; ISM PMID:9593292
- yddA (ABC transporter family protein YddA): enables, IEA; ISM PMID:9593292
- fhuC (Fe(3(+)) hydroxamate ABC transporter ATP binding subunit): enables, IEA; ISM PMID:2823072; ISM PMID:9593292
- potG (putrescine ABC transporter ATP binding subunit): enables, IEA; RCA PMID:8416922
- ftsE (cell division protein FtsE): enables, IDA PMID:10048040; IEA
- ispE (4-(cytidine 5'-diphospho)-2-C-methyl-D-erythritol kinase): enables, IDA PMID:10655484; IEA
- fepC (ferric enterobactin ABC transporter ATP binding subunit): enables, IEA; ISM PMID:1838574
- fecE (ferric citrate ABC transporter ATP binding subunit): enables, IDA PMID:1526456; IEA; ISM PMID:2651410
- clpA (ATP-dependent Clp protease ATP-binding subunit ClpA): enables, IDA PMID:24362308; IMP PMID:7961938; IEA
- udp (uridine phosphorylase): enables, IDA PMID:22733688
- nrdR (NrdR transcriptional repressor): enables, IDA PMID:23941567
- uspF (universal stress protein F): enables, IDA PMID:12381839
- thiL (thiamine monophosphate kinase): enables, IDA PMID:4567662; IEA
- hfq (RNA-binding protein Hfq): enables, IDA PMID:17660259
- yheS (putative ATP-binding protein YheS): enables, IEA; IBA; ISM PMID:9593292
- nadK (NAD kinase): enables, IDA PMID:15855156; IEA
- yojI (ABC transporter family protein/microcin J25 efflux protein): enables, IEA; IBA; ISM PMID:9593292
- rhaB (rhamnulokinase): enables, IDA PMID:16674975; IEA
- nrdD (anaerobic ribonucleoside-triphosphate reductase): enables, IDA PMID:7929317
- dppF (dipeptide ABC transporter ATP binding subunit DppF): enables, IEA; ISM PMID:7536291
- btuD (vitamin B12 ABC transporter ATP binding subunit): enables, IEA; RCA PMID:3528129; ISM PMID:9593292
- tauB (taurine ABC transporter ATP binding subunit): enables, IEA; ISM PMID:8808933; ISM PMID:9593292
- dhaL (dihydroxyacetone kinase subunit L): enables, IDA PMID:24440518
- hslU (ATPase component of the HslVU protease): enables, IDA PMID:10693812; IDA PMID:18582897; IDA PMID:21803990; IEA; 1 more
- ugpC (sn-glycerol 3-phosphate ABC transporter ATP binding subunit): enables, IEA; ISM PMID:9593292
- mukB (chromosome partitioning protein MukB): enables, IDA PMID:1464330; IEA
- hipA (serine/threonine-protein kinase toxin HipA): enables, IDA PMID:19150849
- glnE (fused glutamine synthetase deadenylase/glutamine synthetase adenylyltransferase): enables, IDA PMID:9312015; IEA
- thiQ (thiamine ABC transporter ATP binding subunit): enables, IEA; ISM PMID:9593292
- potA (spermidine preferential ABC transporter ATP binding subunit): enables, IDA PMID:7592703; IEA; ISM PMID:1939142
- livG (branched chain amino acid/phenylalanine ABC transporter ATP binding subunit LivG): enables, IEA; ISM PMID:2195019
- clpX (ATP-dependent Clp protease ATP-binding subunit ClpX): enables, IDA PMID:14536075; IDA PMID:9575205; IEA; IBA
- pgk (phosphoglycerate kinase): enables, IBA
- livF (branched chain amino acid/phenylalanine ABC transporter ATP binding subunit LivF): enables, IEA; ISM PMID:2195019
- znuC (Zn(2(+)) ABC transporter ATP binding subunit): enables, IEA; ISM PMID:9593292
- phoH (ATP-binding protein PhoH): enables, IDA PMID:8444794; IEA; IBA
- mglA (D-galactose/methyl-galactoside ABC transporter ATP binding subunit): enables, IEA; ISM PMID:1719366
- recB (exodeoxyribonuclease V subunit RecB): enables, IDA PMID:1311326; IDA PMID:3298248; IEA
- pfkA (6-phosphofructokinase 1): enables, IMP PMID:8202475; IEA
- hisP (lysine/arginine/ornithine ABC transporter/histidine ABC transporter, ATP binding subunit): enables, IEA; ISM PMID:9593292
- yehX (glycine betaine ABC transporter ATP binding subunit YehX): enables, IEA; RCA PMID:14702297
- tsaC (L-threonylcarbamoyladenylate synthase): enables, IDA PMID:19287007; IEA
- recD (exodeoxyribonuclease V subunit RecD): enables, IMP PMID:1618858; IDA PMID:3298248; IEA
- tcyN (cystine ABC transporter ATP binding subunit): enables, IEA; ISM PMID:9593292
- xylG (xylose ABC transporter ATP binding subunit): enables, IEA; ISM PMID:9593292
- groL (chaperonin GroEL): enables, IDA PMID:8564544; IDA PMID:9285585; IEA; IBA
- mutS (DNA mismatch repair protein MutS): enables, IDA PMID:12606120; IEA
- glnQ (L-glutamine ABC transporter ATP binding subunit): enables, IEA; ISM PMID:9593292
- mutL (DNA mismatch repair protein MutL): enables, IDA PMID:12606120; IDA PMID:9827806; IEA
- gsiA (glutathione ABC transporter ATP binding subunit GsiA): enables, IEA; ISM PMID:16109926
- asnS (asparagine--tRNA ligase): enables, IMP PMID:2009959; IEA
- hflX (ribosome rescue factor HflX): enables, IDA PMID:19181811
- tyrR (DNA-binding transcriptional dual regulator TyrR): enables, IDA PMID:1943694; IEA
- nikE (Ni(2(+)) ABC transporter ATP binding subunit NikE): enables, IEA; ISM PMID:7934931; ISM PMID:9593292
- dbpA (ATP-dependent RNA helicase DbpA): enables, IDA PMID:15654752; IEA
- sapD (putrescine ABC exporter ATP binding protein SapD): enables, IMP PMID:11700350; IEA; ISM PMID:9593292
- pstB (phosphate ABC transporter ATP binding subunit): enables, IEA; ISM PMID:9593292
- recN (DNA repair protein RecN): enables, IEA; ISM PMID:3037486
- yhdZ (putative ABC transporter ATP-binding subunit YhdZ): enables, IEA; ISM PMID:9593292
- murC (UDP-N-acetylmuramate--L-alanine ligase): enables, IDA PMID:17139082; IEA
- lolD (lipoprotein release complex - ATP binding subunit): enables, IEA; ISM PMID:10783239
- rbsA (ribose ABC transporter ATP binding subunit): enables, IEA; ISM PMID:3086314; ISM PMID:9593292
- dnaK (chaperone protein DnaK): enables, IDA PMID:7776367; IDA PMID:9103205; IEA
- minD (Z-ring positioning protein MinD): enables, IBA
- PII-1: enables, IDA PMID:11277925; IDA PMID:9737855; IBA
- aceK (isocitrate dehydrogenase kinase/phosphatase): enables, IDA PMID:6292732; IDA PMID:8620880; IEA; IBA
- oppD (murein tripeptide ABC transporter/oligopeptide ABC transporter ATP binding subunit OppD): enables, IEA; ISM PMID:9593292
- dppD (dipeptide ABC transporter ATP binding subunit DppD): enables, IEA; ISM PMID:7536291
- mdlA (ABC transporter family protein MdlA): enables, IEA; ISM PMID:9593292
- adk (adenylate kinase): enables, IDA PMID:10736163; IEA
- ytfR (galactofuranose ABC transporter putative ATP binding subunit): enables, IEA; ISA PMID:9593292
- ssuB (aliphatic sulfonate ABC transporter ATP binding subunit): enables, IEA; RCA PMID:10506196; ISM PMID:9593292
- purL (phosphoribosylformylglycinamide synthetase): enables, IDA PMID:2659070; IEA
- thrS (threonine--tRNA ligase): enables, IDA PMID:10319817; IEA
- ybbA (putative ABC transporter ATP-binding protein YbbA): enables, IEA; ISM PMID:9593292
- nadR (DNA-binding transcriptional repressor/NMN adenylyltransferase NadR): enables, IDA PMID:10464228
- oppF (murein tripeptide ABC transporter/oligopeptide ABC transporter ATP binding subunit OppF): enables, IEA; ISM PMID:9593292
- yejF (oligopeptide ABC transporter ATP binding subunit YejF): enables, IEA; ISM PMID:9593292
- birA (DNA-binding transcriptional repressor/biotin-): enables, IMP PMID:10497026; IMP PMID:11124029; IEA
- purK (5-(carboxyamino)imidazole ribonucleotide synthase): enables, IDA PMID:19053251; IDA PMID:8117684; IEA
- sapF (putrescine ABC exporter ATP binding protein SapF): enables, IEA; ISM PMID:9593292
- PII-2: enables, IBA
- guaB (inosine 5'-monophosphate dehydrogenase): enables, IDA PMID:22733688
- modC (molybdate ABC transporter ATP binding subunit): enables, IEA; ISM PMID:9593292
- yajQ (nucleotide binding protein YajQ): enables, IDA PMID:12381839
- gpmA (2,3-bisphosphoglycerate-dependent phosphoglycerate mutase): enables, IDA PMID:22733688
- alsA (D-allose ABC transporter ATP binding subunit): enables, IEA; ISM PMID:9593292
- lysU (lysyl-tRNA synthetase): enables, IDA PMID:10913247; IEA
- atoS (sensor histidine kinase AtoS): enables, IMP PMID:18534200
- modF (ABC family protein ModF): enables, IEA; IBA; ISM PMID:9593292
- mlaF (intermembrane phospholipid transport system, ATP binding subunit MlaF): enables, IEA; ISM PMID:9593292
- hslV (peptidase component of the HslVU protease): enables, IDA PMID:10693812
- lon (Lon protease): enables, IDA PMID:3312196; IEA; RCA PMID:9620272
- hscA: enables, IDA PMID:10713091; IDA PMID:11323718; IEA
- carB (carbamoyl-phosphate synthetase large subunit): enables, IMP PMID:14718657; IDA PMID:1737023; IEA
- gyrB (DNA gyrase subunit B): enables, IDA PMID:9756859; IEA
- purD (phosphoribosylamine--glycine ligase): enables, IDA PMID:2182115; IEA
- asnB (asparagine synthetase B): enables, IDA PMID:7907328; IDA PMID:8691431; IDA PMID:9748330
- mgtA (Mg(2(+)) importing P-type ATPase): enables, IEA; ISM PMID:19923713
- nrdA (ribonucleoside-diphosphate reductase 1 subunit alpha): enables, IDA PMID:4902211; IEA; IBA

Genes annotated directly: enables, IEA (197):
abpB accC afuC alaS alsK anmK araB araG argB argG argS aroK aroL artP asnA aspS atoC atpC atpD atpG bidA btuR carA cas3 cca
ccmA citG ClpB95 cmk coaA coaE cydC cydD cysC ddlA ddlB ddpD ddpF deaD dhaR dinG dnaA dnaB dnaC dnaJ epmA ettA eutP eutT fetA
fhlA fliI folC ftsK fucK galK glk glnG glnS glpK glrR gltX glyQ glyS gmk groS gshB gsk gspE guaA helD hisS hldE hrpA hrpB
hscC hsdR hyfR ileS kdpB kdpC leuS lhr lptB lpxK lsrA lysS macB malT mcrB menE metG metK mfd miaA mpl mrp murD murE murF
nadE nagK nanK ndk norR parE patZ pck pcnB pdxK pdxY pheS pheT phnC phnK phnL phoQ ppsA ppsR priA prkB proB proS prpR pspF
purT pxpA queC radA radD rapA rapZ rarA rbbA rbsK rcsC rcsD recA recC recF recG recQ rep rhlB rhlE rho rimK rtcR ruvA ruvB
sbmA secA selD selO serS srkA srmB sucC sufC tdk thiI thiM thrB tilS tmcA tmk trpS ttcA tyrS udk uup uvrA uvrB uvrD valS
xylB yadG ybhF ycbZ ychF ydaV ydcT yegD yegI yegS yehL ygeV yggR yifB ynjD yoaA yoeF yphE yqeC zapE zntA zraR

Genes annotated directly: enables, IEA; IBA (6):
parC nrdE ybeZ atpA htpG gyrA

Complexes and other annotated entities (95):
- Glycine/Proline betaine ABC transporter complex: enables, IDA PMID:23249124
- D-allose ABC transporter complex: enables, NAS PMID:9401019
- UvrAB DNA damage sensor complex: enables, IDA PMID:2525700
- LolCDE lipoprotein ABC transporter complex: enables, IPI PMID:17038124
- Sulfate/thiosulfate ABC transporter complex, sbp variant: enables, NAS PMID:7608089
- Branched chain amino acid ABC transporter complex: enables, NAS PMID:2195019
- Heme/dipeptide ABC transporter complex, mppA variant: enables, NAS PMID:16905647
- Dipeptide ABC transporter complex: enables, NAS PMID:9751644
- Replication restart pre-primosome complex, priAB variant: enables, NAS PMID:29202195
- CcmABCDE system I cytochrome c biogenesis complex: enables, NAS PMID:17419738
- Beta-methyl-D-galactoside/galactose ABC transporter complex: enables, NAS PMID:18263746
- Peptide ABC transporter complex: enables, NAS PMID:17873039
- Taurine ABC transporter complex: enables, NAS PMID:10781534
- lptBFG LPS ABC transporter complex: enables, IPI PMID:19500581
- Galactofuranose ABC transporter complex: enables, NAS PMID:19744923
- HipBA toxin-antitoxin complex: enables, IPI PMID:19150849
- MacAB-TolC ABC transporter complex: enables, IDA PMID:17214741
- nrdD class III anaerobic ribonucleotide reductase complex: enables, IPI PMID:7929317
- RNA degradosome: enables, NAS PMID:29136196
- Arabinose ABC transporter complex: enables, NAS PMID:2656640
- Maltose ABC transporter complex: enables, IDA PMID:19250913
- Acetyl-CoA carboxylase complex: enables, IDA PMID:4154091
- Molybdopterin-synthase adenylyltransferase complex: enables, IPI PMID:11713534
- DnaB-DnaG primase-helicase complex: enables, IDA PMID:14557266
- Phenylalanyl-tRNA synthetase complex: enables, IDA PMID:8003476
- Glutamate/aspartate ABC transporter complex: enables, NAS PMID:336628
- Putative amino acid ABC transporter complex: enables, NAS PMID:18634750
- YdcSTUV ABC transporter complex: enables, NAS PMID:18634750
- Zinc ABC transporter complex: enables, NAS PMID:9680209
- Polar amino acid ABC transporter complex: enables, NAS PMID:8801422
- Endopeptidase ClpAP complex: enables, IDA PMID:19368884
- Putrescine ABC transporter complex: enables, NAS PMID:11421274
- Putative peptide ABC transporter: enables, NAS PMID:18634750
- RuvAB Holliday junction DNA helicase complex: enables, IDA PMID:7885479
- L-cystine ABC transporter complex: enables, NAS PMID:25139244
- Low affinity betaine ABC transporter complex: enables, NAS PMID:26325238
- Molybdate ABC transporter complex: enables, NAS PMID:7665460
- Type I restriction-modification EcoKI complex: enables, IDA PMID:9033396
- YcjNOP ABC transporter complex: enables, NAS PMID:18634750
- Nickel ABC transporter complex: enables, NAS PMID:22885853
- FtsEX ABC cell division complex: enables, NAS PMID:10048040
- Histidine ABC transporter complex: enables, NAS PMID:8995374
- MutS DNA mismatch repair complex: enables, IDA PMID:21666597
- Ferric-hydroxamate ABC transporter complex: enables, NAS PMID:1551849
- MutHLS methyl-directed mismatch repair complex: enables, NAS PMID:12606120
- Glycyl-tRNA synthetase complex: enables, IDA PMID:6992865
- MsbA transporter complex: enables, IDA PMID:27499013
- KdpFABC potassium import complex: enables, IPI PMID:28636601
- Oligopeptide ABC transporter complex: enables, NAS PMID:3536860
- sbcCD DNA exo/endonuclease complex: enables, IDA PMID:9242643
- Sulfate adenylyltransferase complex: enables, IDA PMID:2828368
- Cobalamin ABC transporter complex: enables, IDA PMID:23000901
- Replication restart pre-primosome complex priC-rep variant: enables, NAS PMID:15749022
- HslUV protease complex: enables, IDA PMID:11114186
- nrdDG class III anaerobic ribonucleotide reductase activation complex: enables, IPI PMID:9305874
- Ferric-enterobactin ABC transporter complex: enables, NAS PMID:10986237
- Spermidine ABC transporter complex: enables, NAS PMID:11421274
- ThiF-ThiS complex: enables, IDA PMID:9632726
- Replication restart primosome complex, priAB variant: enables, NAS PMID:29202195
- Replication restart pre-primosome complex, priAC variant: enables, NAS PMID:29202195
- dnaB-dnaC complex: enables, IPI PMID:30797687
- Xylose ABC transporter complex: enables, NAS PMID:26527647
- Heme/dipeptide ABC transporter complex, dppA variant: enables, NAS PMID:7536291
- Phosphate ABC transporter complex: enables, NAS PMID:3881386
- MutL-UvrD DNA helicase complex: enables, IDA PMID:31757945
- Thiamine ABC transporter complex: enables, NAS PMID:9535878
- Exodeoxyribonuclease V complex: enables, IDA PMID:9167969
- sn-glycerol-3-phosphate ABC transporter complex: enables, IDA PMID:23013274
- TRCF-UvrA complex: enables, IDA PMID:22331906
- Murein tripeptide ABC transporter complex: enables, NAS PMID:9495761
- Sodium/lithium ABC transporter complex: enables, NAS PMID:32390957
- Autoinducer-2 ABC transporter complex: enables, NAS PMID:15601708
- Arginine ABC transporter complex, artJ variant: enables, NAS PMID:8801422
- Ferric-citrate ABC transporter complex: enables, NAS PMID:18634750
- Endopeptidase ClpXP complex: enables, IDA PMID:19368884
- Topoisomerase IV: enables, IDA PMID:8227000
- YphDEF ABC transporter complex: enables, NAS PMID:18634750
- entAE 2,3-dihydroxybenzoate-AMP ligase complex: enables, IDA PMID:21166461
- dnaA oligomeric complex: enables, IDA PMID:17420252
- Sulfate/thiosulfate ABC transporter complex, cypP variant: enables, NAS PMID:7608089
- Aliphatic sulfonate ABC transporter complex: enables, NAS PMID:10781534
- YnjBCD ABC transporter complex: enables, NAS PMID:18634750
- MukBEF condensin complex: enables, IDA PMID:19674109
- Arginine ABC transporter complex, artI variant: enables, NAS PMID:8801422
- Replication restart primosome complex, priAC variant: enables, NAS PMID:29202195
- dnaB helicase complex: enables, IDA PMID:3007474
- Branched chain amino acid, leucine-specific ABC transporter complex: enables, NAS PMID:2195019
- Replication restart primosome complex, priC-rep variant: enables, NAS PMID:15749022
- GroEL-GroES complex: enables, IDA PMID:14517228
- ATP synthase complex: enables, IPI PMID:28001127
- Glutamine ABC transporter complex: enables, NAS PMID:30239791
- Glutathione ABC transporter complex: enables, NAS PMID:16109926
- Succinyl-CoA synthetase: enables, IPI PMID:10353839
- RbsABC ribose ABC transporter: enables, IPI PMID:25533465
- Methionine ABC transporter complex: enables, IDA PMID:30352853
